# Bardet-Biedl syndrome 10

Organism: Rattus norvegicus
Source: Alliance of Genome Resources disease annotations
Evidence codes: IEA electronic annotation

A Bardet-Biedl syndrome that has material basis in homozygous or compound heterozygous mutation in the BBS10 gene on chromosome 12q21.

Associated genes (2):
- Cct5 (chaperonin containing TCP1 subunit 5): implicated via orthology, IEA based on CCT5 (Sce)
- Bbs10 (Bardet-Biedl syndrome 10): implicated via orthology, IEA based on BBS10 (Hsa), Bbs10 (Mmu)

Identifier: DOID:0110132
Synonyms: Bardet-Biedl syndrome type 10; BBS10; BBS10-related condition
Parent terms: is a Bardet-Biedl syndrome
